microRNA set: TNFRSF10B
Species: Homo sapiens
Database: miEAA, miRTarBase mature

microRNAs (108):
hsa-let-7a-5p, hsa-let-7b-5p, hsa-let-7c-5p, hsa-let-7d-5p, hsa-let-7e-5p, hsa-let-7g-5p, hsa-miR-106a-5p, hsa-miR-106b-5p, hsa-miR-1225-3p, hsa-miR-1233-5p, hsa-miR-125a-5p, hsa-miR-125b-5p, hsa-miR-1289, hsa-miR-130a-3p, hsa-miR-130b-3p, hsa-miR-141-3p, hsa-miR-17-5p, hsa-miR-19a-3p, hsa-miR-19b-3p, hsa-miR-200a-3p, hsa-miR-20a-5p, hsa-miR-20b-5p, hsa-miR-21-5p, hsa-miR-2392, hsa-miR-301a-3p,
hsa-miR-301b-3p, hsa-miR-302a-3p, hsa-miR-302a-5p, hsa-miR-302b-3p, hsa-miR-302c-3p, hsa-miR-302d-3p, hsa-miR-302e, hsa-miR-30a-5p, hsa-miR-30b-5p, hsa-miR-30c-1-3p, hsa-miR-30c-2-3p, hsa-miR-30c-5p, hsa-miR-30d-5p, hsa-miR-30e-5p, hsa-miR-3117-5p, hsa-miR-3149, hsa-miR-3161, hsa-miR-3201, hsa-miR-323a-3p, hsa-miR-331-3p, hsa-miR-340-5p, hsa-miR-34a-5p, hsa-miR-3605-5p, hsa-miR-3614-5p, hsa-miR-3620-3p,
hsa-miR-3666, hsa-miR-372-3p, hsa-miR-373-3p, hsa-miR-376c-3p, hsa-miR-3913-3p, hsa-miR-3929, hsa-miR-3976, hsa-miR-425-5p, hsa-miR-4295, hsa-miR-4305, hsa-miR-4319, hsa-miR-4422, hsa-miR-4478, hsa-miR-450b-3p, hsa-miR-454-3p, hsa-miR-4777-5p, hsa-miR-4786-5p, hsa-miR-4791, hsa-miR-4795-5p, hsa-miR-496, hsa-miR-5088-5p, hsa-miR-5089-5p, hsa-miR-512-3p, hsa-miR-517-5p, hsa-miR-518a-5p,
hsa-miR-519a-3p, hsa-miR-519b-3p, hsa-miR-519c-3p, hsa-miR-519d-3p, hsa-miR-520a-3p, hsa-miR-520b-3p, hsa-miR-520c-3p, hsa-miR-520d-3p, hsa-miR-520e-3p, hsa-miR-526b-3p, hsa-miR-527, hsa-miR-548c-3p, hsa-miR-5684, hsa-miR-570-3p, hsa-miR-607, hsa-miR-6500-3p, hsa-miR-651-5p, hsa-miR-6730-3p, hsa-miR-6730-5p, hsa-miR-6731-5p, hsa-miR-6758-5p, hsa-miR-6769a-3p, hsa-miR-6778-5p, hsa-miR-6788-5p, hsa-miR-6835-3p,
hsa-miR-6856-5p, hsa-miR-6878-5p, hsa-miR-769-3p, hsa-miR-8068, hsa-miR-8085, hsa-miR-92a-3p, hsa-miR-93-5p, hsa-miR-940
